GO term: paracrine signaling
Species: Sus scrofa
Database: Gene Ontology annotations
Description: The transfer of information from one cell to another, where the signal travels from the signal-producing cell to the receiving cell by passive diffusion or bulk flow in intercellular fluid. The signaling cell and the receiving cell are usually in the vicinity of each other.
Identifier: GO:0038001
Synonyms: paracrine signalling
Parent terms: is a cell-cell signaling
Aspect: biological process
Evidence codes: IBA biological aspect of ancestor; IEA electronic annotation; ISS sequence or structural similarity

Genes annotated directly (2):
- CD34 (CD34 molecule): involved in, IEA
- CGAS (cyclic GMP-AMP synthase): involved in, ISS; IBA; IEA
